Phenotype: vascular ring
Species: Mus musculus
Database: Mouse Genome Informatics, Mammalian Phenotype annotations of single-gene genotypes
Description: the trachea and esophagus are completely encircled by connected segments of the aortic arch and its branches
Identifier: MP:0010466
Synonyms: aortic vascular ring
Parent terms: is a abnormal aortic arch morphology
Child terms with annotated genes: double aortic arch (13)

Genes whose perturbation gives this phenotype (43):
- Amn (amnionless): Amn<b2b2259Clo>/Amn<b2b2259Clo>
- b2b1200Clo: b2b1200Clo/b2b1200Clo
- b2b1249Clo: b2b1249Clo/b2b1249Clo
- b2b1519Clo: b2b1519Clo/b2b1519Clo
- b2b1594Clo: b2b1594Clo/b2b1594Clo
- b2b1625Clo: b2b1625Clo/b2b1625Clo
- b2b1700Clo: b2b1700Clo/b2b1700Clo
- b2b1709Clo: b2b1709Clo/b2b1709Clo
- b2b1941Clo: b2b1941Clo/b2b1941Clo
- b2b2025.2Clo: b2b2025.2Clo/b2b2025.2Clo
- b2b2025Clo: b2b2025Clo/b2b2025Clo
- b2b2101Clo: b2b2101Clo/b2b2101Clo
- b2b2140Clo: b2b2140Clo/b2b2140Clo
- b2b2696.2Clo: b2b2696.2Clo/b2b2696.2Clo
- b2b2736.2Clo: b2b2736.2Clo/b2b2736.2Clo
- b2b2736Clo: b2b2736Clo/b2b2736Clo
- b2b2739Clo: b2b2739Clo/b2b2739Clo
- b2b2821Clo: b2b2821Clo/b2b2821Clo
- b2b2966Clo: b2b2966Clo/b2b2966Clo
- b2b954Clo: b2b954Clo/b2b954Clo
- Ccdc39 (coiled-coil domain containing 39): Ccdc39<b2b1735Clo>/Ccdc39<b2b1735Clo>; Ccdc39<b2b2025.1Clo>/Ccdc39<b2b2025.1Clo>
- Cfc1 (cryptic, EGF-CFC family member 1): Cfc1<b2b2736.1Clo>/Cfc1<b2b2736.1Clo>
- Cited2 (Cbp/p300-interacting transactivator, with Glu/Asp-rich carboxy-terminal domain, 2): Cited2<tm1Bha>/Cited2<tm1Bha> PMID:15615595
- Dnah11 (dynein, axonemal, heavy chain 11): Dnah11<b2b1289Clo>/Dnah11<b2b1289Clo>
- Dnah5 (dynein, axonemal, heavy chain 5): Dnah5<b2b2570Clo>/Dnah5<b2b2570Clo>
- Dnm2 (dynamin 2): Dnm2<b2b2159Clo>/Dnm2<b2b2159Clo>
- Ephb4 (Eph receptor B4): Ephb4<b2b2412Clo>/Ephb4<b2b2412Clo>
- Ermp1 (endoplasmic reticulum metallopeptidase 1): Ermp1<b2b2633Clo>/Ermp1<b2b2633Clo>
- Eya1 (EYA transcriptional coactivator and phosphatase 1): Eya1<tm1Rilm>/Eya1<tm1Rilm> PMID:21364285
- Foxh1 (forkhead box H1): Foxh1<b2b2662Clo>/Foxh1<b2b2662Clo>
- Lama5 (laminin, alpha 5): Lama5<b2b2966.1Clo>/Lama5<b2b2966.1Clo>
- Lrp2 (low density lipoprotein receptor-related protein 2): Lrp2<b2b1625.2Clo>/Lrp2<b2b1625.2Clo>
- Ltbp1 (latent transforming growth factor beta binding protein 1): Ltbp1<b2b1000Clo>/Ltbp1<b2b1000Clo>
- Ndst1 (N-deacetylase/N-sulfotransferase (heparan glucosaminyl) 1): Ndst1<b2b2230Clo>/Ndst1<b2b2230Clo>
- Pcsk5 (proprotein convertase subtilisin/kexin type 5): Pcsk5<vcc>/Pcsk5<vcc> PMID:18519639; Pcsk5<tm2.1Prat>/Pcsk5<vcc> PMID:18519639
- Pdgfrb (platelet derived growth factor receptor, beta polypeptide): Pdgfrb<b2b2903Clo>/Pdgfrb<b2b2903Clo>
- Pigv (phosphatidylinositol glycan anchor biosynthesis, class V): Pigv<b2b2859Clo>/Pigv<b2b2859Clo>
- Plxnd1 (plexin D1): Plxnd1<b2b3150Clo>/Plxnd1<b2b3150Clo>
- Prdm1 (PR domain containing 1, with ZNF domain): Prdm1<b2b1765Clo>/Prdm1<b2b1765Clo>
- Qsox1 (quiescin Q6 sulfhydryl oxidase 1): Qsox1<b2b2673Clo>/Qsox1<b2b2673Clo>
- Slit2 (slit guidance ligand 2): Slit2<b2b1200.1Clo>/Slit2<b2b1200.1Clo>
- Tbc1d32 (TBC1 domain family, member 32): Tbc1d32<b2b2284Clo>/Tbc1d32<b2b2284Clo>
- Vangl2 (VANGL planar cell polarity 2): Vangl2<Lp>/Vangl2<Lp> PMID:11440971

Further genes annotated to more specific terms (11):
Tbx1, Ece1, Vegfa, Ift27, b2b2350Clo, Pitx2, Nrp1, Cxcr4, Aldh1a2, Ednra, Invs
